Organism: Rattus norvegicus
Source: miEAA, GO Annotations indirect mature

microRNAs (1):
rno-miR-195-5p

microRNA set: regulation of presynapse assembly (GO:1905606)
